GO term: proton transmembrane transport
Species: Saccharomyces cerevisiae S288C
Database: Gene Ontology annotations
Description: The directed movement of a proton across a membrane.
Identifier: GO:1902600
Synonyms: hydrogen ion transmembrane transport; hydrogen transmembrane transport
Parent terms: is a monoatomic cation transmembrane transport
Child terms with annotated genes: energy coupled proton transmembrane transport, against electrochemical gradient (1); proton export across plasma membrane (3)
Aspect: biological process
Evidence codes: IBA biological aspect of ancestor; IC inferred by curator; IDA direct assay; IEA electronic annotation; IGI genetic interaction; IMP mutant phenotype

Genes annotated directly (27):
- VMA13 (H(+)-transporting V1 sector ATPase subunit H): involved in, IC PMID:25971514; IDA PMID:30910982; IEA
- VMA1 (H(+)-transporting V1 sector ATPase subunit A): involved in, IC PMID:25971514; IDA PMID:30910982; IEA; IBA
- VMA11 (H(+)-transporting V0 sector ATPase subunit c'): involved in, IC PMID:27776355; IC PMID:29526695; IDA PMID:30910982; IEA
- VNX1 (calcium/hydrogen antiporter): involved in, IMP PMID:20578725
- MDM38 (ribosome-binding protein MDM38): involved in, IGI with MRX19 PMID:20197279; IGI with YLH47 PMID:20197279
- PMA2 (H(+)-exporting P2-type ATPase PMA2): involved in, IDA PMID:8396147; IBA
- VMA4 (H(+)-transporting V1 sector ATPase subunit E): involved in, IC PMID:25971514; IDA PMID:30910982; IEA; IBA
- STV1 (H(+)-transporting V0 sector ATPase subunit a): involved in, IDA PMID:30910982; IEA; IBA
- VMA6 (H(+)-transporting V0 sector ATPase subunit d): involved in, IC PMID:27776355; IC PMID:29526695; IDA PMID:30910982; IEA
- VMA8 (H(+)-transporting V1 sector ATPase subunit D): involved in, IC PMID:25971514; IDA PMID:30910982
- VOA1 (Voa1p): involved in, IC PMID:29526695; IDA PMID:30910982
- VMA16 (H(+)-transporting V0 sector ATPase subunit c''): acts upstream of or within, IDA PMID:11441017 | involved in, IC PMID:27776355; IC PMID:29526695; IDA PMID:30910982; IEA
- PFK1 (6-phosphofructokinase subunit alpha): involved in, IGI with PFK2 PMID:18632794; IEA
- VMA2 (H(+)-transporting V1 sector ATPase subunit B): involved in, IC PMID:25971514; IDA PMID:30910982; IEA; IBA
- VMA3 (H(+)-transporting V0 sector ATPase subunit c): involved in, IC PMID:27776355; IC PMID:29526695; IDA PMID:30910982; IEA
- VMA5 (H(+)-transporting V1 sector ATPase subunit C): involved in, IC PMID:25971514; IDA PMID:30910982; IEA
- MRX19 (Mrx19p): involved in, IGI with MDM38 PMID:20197279; IGI with YLH47 PMID:20197279; IBA
- VMA7 (H(+)-transporting V1 sector ATPase subunit F): involved in, IC PMID:25971514; IDA PMID:30910982; IEA
- VPH1 (H(+)-transporting V0 sector ATPase subunit a): involved in, IMP PMID:18632794; IC PMID:27776355; IC PMID:29526695; IDA PMID:30910982; 3 more
- PMA1 (H(+)-exporting P2-type ATPase PMA1): involved in, IDA PMID:8396147; IBA
- VMA10 (H(+)-transporting V1 sector ATPase subunit G): involved in, IC PMID:25971514; IDA PMID:30910982; IEA
- SIA1 (Sia1p): involved in, IMP PMID:9450541
- PFK2 (6-phosphofructokinase subunit beta): involved in, IGI with PFK1 PMID:18632794; IEA
- YLH47 (Ylh47p): involved in, IGI with MRX19 PMID:20197279; IGI with MDM38 PMID:20197279
- VMA9 (H(+)-transporting V0 sector ATPase subunit e): involved in, IMP PMID:17350184; IC PMID:27776355; IC PMID:29526695; IDA PMID:30910982; 2 more
- YPR170W-B (uncharacterized protein): involved in, IC PMID:27776355; IC PMID:29526695; IDA PMID:30910982; IBA
- NHA1 (Nha1p): involved in, IEA; IBA

Genes annotated directly: involved in, IEA (70):
AI2, AI3, AI4, AI5_ALPHA, ATP1, ATP18, ATP2, ATP20, ATP3, ATP4, ATP6, ATP7, ATP8, COB, COR1, COX1, COX12, COX13, COX2, COX3, COX4, COX5A, COX5B, COX6, COX7,
COX8, COX9, CYT1, GAL2, GDT1, GEX2, HXT1, HXT10, HXT11, HXT13, HXT14, HXT15, HXT16, HXT17, HXT2, HXT3, HXT4, HXT5, HXT6, HXT7, HXT8, HXT9, JEN1, KHA1, MAL11,
MAL31, MPH2, MPH3, NHX1, OLI1, PHO84, QCR10, QCR2, QCR6, QCR7, QCR8, QCR9, RGT2, RIP1, SMF1, SNF3, STL1, TIM11, VCX1, YDL199C

Complexes and other annotated entities (5):
- Mitochondrial respiratory chain complex IV, COX5B variant: involved in, IEA
- Vacuolar proton translocating ATPase complex, Golgi variant: involved in, IDA PMID:30910982
- Mitochondrial respiratory chain complex IV, COX5A variant: involved in, IEA
- Vacuolar proton translocating ATPase complex, vacuole variant: involved in, IDA PMID:30910982
- Mitochondrial respiratory chain complex III: involved in, IEA

Further genes annotated to more specific terms (1):
- TIS11 (Tis11p)
